Organism: Homo sapiens
Source: Enrichr library Virus-Host PPI P-HIPSTer 2020
Set type: human proteins that interact, or are predicted to interact, with a virus or viral protein
Resource: http://phipster.org/

Genes (22):
- AP2A1 (adaptor related protein complex 2 subunit alpha 1)
- APP (amyloid beta precursor protein)
- BAG3 (BAG cochaperone 3)
- FN1 (fibronectin 1)
- GRB2 (growth factor receptor bound protein 2)
- GSK3B (glycogen synthase kinase 3 beta)
- ITGA4 (integrin subunit alpha 4)
- NPM1 (nucleophosmin 1)
- SFN (stratifin)
- SQSTM1 (sequestosome 1)
- SRC (SRC proto-oncogene, non-receptor tyrosine kinase)
- STAT1 (signal transducer and activator of transcription 1)
- STAT3 (signal transducer and activator of transcription 3)
- TERF1 (telomeric repeat binding factor 1)
- TERF2 (telomeric repeat binding factor 2)
- TRIB3 (tribbles pseudokinase 3)
- YWHAB (tyrosine 3-monooxygenase/tryptophan 5-monooxygenase activation protein beta)
- YWHAE (tyrosine 3-monooxygenase/tryptophan 5-monooxygenase activation protein epsilon)
- YWHAG (tyrosine 3-monooxygenase/tryptophan 5-monooxygenase activation protein gamma)
- YWHAH (tyrosine 3-monooxygenase/tryptophan 5-monooxygenase activation protein eta)
- YWHAQ (tyrosine 3-monooxygenase/tryptophan 5-monooxygenase activation protein theta)
- YWHAZ (tyrosine 3-monooxygenase/tryptophan 5-monooxygenase activation protein zeta)

Set: Norovirus Hu/GI.2/Jingzhou/2013401/CHN major capsid protein VP1
